Organism: Homo sapiens
Source: ChEA3 tissue library, retina
Content: genes co-expressed with the factor in samples of this tissue

Co-expressed genes (300):
RHOT1, PRPSAP2, ZFP1, POLI, ZNF253, ZNF594, LRRC37B, COIL, ZNF491, RELCH, VEZF1, ZNF737, PCMTD2, ZNF136, HMGN1, H3-3B, ZNF271P, ZNF260, PAFAH1B1, RABEP1, HSDL1, PIAS1, CEP95, RPRD1A, ZNF627,
MMD, ZNF606, ZNF776, ZNF461, ZNF420, USP10, NLK, ANKRD46, FAN1, ZNF211, GPM6B, ZNF180, ZNF781, ANP32A, ZNF30, ZFP30, TARS3, ZNF181, RNMT, CNTNAP4, PPM1D, MSI2, ZNF227, ZNF577, ZNF763,
SPAG9, FEM1B, RBM39, ZNF841, MTNAP1, ZNF418, ZNF417, RHBDL3, GPRASP3, ZNF780B, EIF4A2, EPB41L5, YTHDC1, MORC3, TLK2, MBTD1, ZSCAN29, SMAD4, USPL1, CHD2, CH17-258A22.4, ZNF112, OFD1, ELP2, TRAPPC8,
TMEM170A, ZNF770, LRRC49, CTDSPL2, MIER3, ZNF397, AZIN1, MIB1, GPBP1, ZNF443, EML1, NUDT21, TCEAL7, RP11-835E18.4, KDM5B, TXNDC16, COX11, TADA2A, AFTPH, RBBP6, FAM219B, ZNF550, MINDY2, GSE1, SUZ12P1,
ZNF569, NOL4, ZNF134, SERINC1, VN1R107P, LAMTOR3, ZNF532, ZNF302, MAGOH2P, AGO4, ZNF700, NRIP1, SCARB2, CCDC181, NAP1L3, SPIN3, ZNF607, TTC3, ZNF404, SKA2, UBXN4, DYRK1A, ZNF254, GDPD1, DDX5,
ZNF146, BRWD3, ZNF555, MOSMO, ZNF624, CCP110, MATR3, ULK2, CRKL, CECR2, ATXN7L3B, ZNF337, ZNF14, ZNF671, BRWD1, ZNF160, PAK5, SUGP2, RP4-669P10.19, LTN1, PDIK1L, MIS12, INTS6L, POLR3F, ZIK1,
ZNF821, KCTD15, RAB39B, SLTM, ZBTB6, TAOK1, DCTN5, PRKACB, ZBTB14, MTMR4, PPM1A, ZKSCAN2, CTD-3018O17.5, KDM3B, RSBN1, FAM161A, GPM6A, JMY, DDX17, MATCAP2, PRKAR2B, RP11-849F2.7, SPG11, ARK2C, VPS36,
RRN3, TAF9B, ZSCAN26, BIVM-ERCC5, AKAP7, CADM1, ZNF329, NR1D2, PRKRA, ZBTB18, ZNF197, NKAPD1, NAB1, PAXBP1, THOC1, UBXN7, KDM6A, ZFP3, LUC7L3, GABPB1, RP11-437B10.1, CCNG2, BCLAF1, CASD1, PNMA8A,
ESCO1, TRIM9, ZMAT1, TMX4, DLG3, MAP2K4, ZNF709, OGA, GABPA, HTATSF1, PJA2, SLC12A6, KMT5B, PJA1, AC074141.3, ZNF350, UBE3A, ZNF790, CLK1, RAB28, CRNKL1, ZNF880, CELF6, ZNF304, MED13,
RP5-981L23.2, C21orf91, ZNF502, TADA1, IREB2, PNPLA8, ZIC3, KDM3A, ZNF10, SRSF5, PCYT1B, TTLL7, ZNF25, CDK5R1, C9orf72, RRN3P1, EPM2AIP1, SMIM13, LRRC37BP1, C2CD5, AL008723.1, EML5, INTS2, RALGPS2, AMZ2P1,
TMOD2, ATRX, PAK3, FBXL5, AQR, ARL6, ZNF558, WSB1, DMXL2, CDH20, ZNF609, GATM, PPIG, TRAPPC13P1, HDHD2, ATP2B1, TSLIG2, MICU3, CNOT7, TCF12, WNK3, RSBN1L, ANKRD12, SF3B1, ZNF615,
HELZ, FAM184A, ZFP90, GKAP1, MFSD8, DOP1A, ZNF536, SMIM17, CLASP2, MTMR3, CGGBP1, LZTFL1, PEX1, LCA5, CADM2, ZNF22, ZHX1, RND2, BMI1, GOLGA6L9, RP5-1028K7.3, ZNF23, SPOP, SMCHD1, UBA2

Transcription factor: ZNF24 (zinc finger protein 24)
